Organism: Homo sapiens
Source: Harmonizome dataset DGIdb Drug Targets 2026
Set type: drug
Association: protein-drug associations by data aggregation and curation
Measurement: association by data aggregation

Genes (72):
- CHST1 (carbohydrate sulfotransferase 1)
- CXCL14 (C-X-C motif chemokine ligand 14)
- CYP2F1 (cytochrome P450 family 2 subfamily F member 1)
- ABCA3 (ATP binding cassette subfamily A member 3)
- UGT2A1 (UDP glucuronosyltransferase family 2 member A1 complex locus)
- SHC1 (SHC adaptor protein 1)
- RUNDC3B (RUN domain containing 3B)
- SFN (stratifin)
- BCL2L11 (BCL2 like 11)
- KIT (KIT proto-oncogene, receptor tyrosine kinase)
- FIP1L1 (factor interacting with PAPOLA and CPSF1)
- PDGFB (platelet derived growth factor subunit B)
- CCL5 (C-C motif chemokine ligand 5)
- ARID5B (AT-rich interaction domain 5B)
- ULK3 (unc-51 like kinase 3)
- IKZF1 (IKAROS family zinc finger 1)
- ATIC (5-aminoimidazole-4-carboxamide ribonucleotide formyltransferase/IMP cyclohydrolase)
- ABL1 (ABL proto-oncogene 1, non-receptor tyrosine kinase)
- PDGFRA (platelet derived growth factor receptor alpha)
- ABCB4 (ATP binding cassette subfamily B member 4)
- BCR (BCR activator of RhoGEF and GTPase)
- NF2 (NF2, moesin-ezrin-radixin like (MERLIN) tumor suppressor)
- SLCO1A2 (solute carrier organic anion transporter family member 1A2)
- GSTT1 (glutathione S-transferase theta 1)
- DDR1 (discoidin domain receptor tyrosine kinase 1)
- NQO2 (N-ribosyldihydronicotinamide:quinone dehydrogenase 2)
- SLC19A1 (solute carrier family 19 member 1)
- PDGFRB (platelet derived growth factor receptor beta)
- HCK (HCK proto-oncogene, Src family tyrosine kinase)
- CD40LG (CD40 ligand)
- XIAP (X-linked inhibitor of apoptosis)
- CYP3A5 (cytochrome P450 family 3 subfamily A member 5)
- HGF (hepatocyte growth factor)
- PRKCH (protein kinase C eta)
- CSF3R (colony stimulating factor 3 receptor)
- DDR2 (discoidin domain receptor tyrosine kinase 2)
- CSF1R (colony stimulating factor 1 receptor)
- ABCC4 (ATP binding cassette subfamily C member 4 (PEL blood group))
- RUNX1 (RUNX family transcription factor 1)
- CTNNB1 (catenin beta 1)
- FGF2 (fibroblast growth factor 2)
- CYP2B6 (cytochrome P450 family 2 subfamily B member 6)
- ABCG2 (ATP binding cassette subfamily G member 2 (JR blood group))
- NF1 (neurofibromin 1)
- RET (ret proto-oncogene)
- IRAK1 (interleukin 1 receptor associated kinase 1)
- FRK (fyn related Src family tyrosine kinase)
- EYA2 (EYA transcriptional coactivator and phosphatase 2)
- NR1I2 (nuclear receptor subfamily 1 group I member 2)
- BIRC5 (baculoviral IAP repeat containing 5)
- TAOK1 (TAO kinase 1)
- SLC2A4 (solute carrier family 2 member 4)
- MYC (MYC proto-oncogene, bHLH transcription factor)
- LYN (LYN proto-oncogene, Src family tyrosine kinase)
- NTRK1 (neurotrophic receptor tyrosine kinase 1)
- MAPK10 (mitogen-activated protein kinase 10)
- SYK (spleen associated tyrosine kinase)
- CLK4 (CDC like kinase 4)
- ALK (ALK receptor tyrosine kinase)
- ABCB1 (ATP binding cassette subfamily B member 1)
- EGFR (epidermal growth factor receptor)
- PTEN (phosphatase and tensin homolog)
- LCK (LCK proto-oncogene, Src family tyrosine kinase)
- JAK2 (Janus kinase 2)
- PIK3CG (phosphatidylinositol-4,5-bisphosphate 3-kinase catalytic subunit gamma)
- MAPK1 (mitogen-activated protein kinase 1)
- BRAF (B-Raf proto-oncogene, serine/threonine kinase)
- FLT3 (fms related receptor tyrosine kinase 3)
- KRAS (KRas proto-oncogene, GTPase)
- YES1 (YES proto-oncogene 1, Src family tyrosine kinase)
- SMAD3 (SMAD family member 3)
- CYP3A4 (cytochrome P450 family 3 subfamily A member 4)

Gene list: IMATINIB
Link: https://dgidb.org/results?searchType=drug&searchTerms=IMATINIB
